# ORY-1001

Organism: Homo sapiens
Source: Probes & Drugs

Targets (4):
- KDM1B (lysine demethylase 1B): biochemical pActivity 4.36
- RCOR1 (REST corepressor 1): biochemical pActivity 9.22
- MAOA (monoamine oxidase A): biochemical pActivity 5.3
- KDM1A (lysine demethylase 1A): activator; biochemical pActivity 7.7; cellular pActivity 8.43
